Organism: Mus musculus
Source: TransmiR v3, ChIP-seq

Level 1: binding at a predicted promoter (1):
- mmu-mir-101c

Transcription factor: Hnf1a (HNF1 homeobox A)
